Disease: Mucopolysaccharidosis type 2, severe form
Species: Homo sapiens
Database: Orphanet rare diseases and associated genes
Description: Mucopolysaccharidosis type 2 (MPS2), severe form (MPS2S), is associated with a massive accumulation of glycosaminoglycans and a wide variety of symptoms including a rapidly progressive cognitive decline; it is most often fatal in the second or third decade.
Identifier: ORPHA:217085
Parent terms: is a Mucopolysaccharidosis type 2

Associated genes (1):
- IDS (iduronate 2-sulfatase): disease-causing germline mutation(s)
